# C-X3-C chemokine binding

Organism: Xenopus tropicalis
Source: Gene Ontology annotations
Aspect: molecular function
Evidence codes: IBA biological aspect of ancestor

Binding to a C-X3-C chemokine; C-X3-C chemokines have three amino acids between the first two cysteines of the characteristic four-cysteine motif.

Genes annotated directly (1):
- itgb1 (integrin subunit beta 1): contributes to, IBA

Identifier: GO:0019960
Parent terms: is a chemokine binding
